alevin
Homo sapiens, Harmonizome dataset TISSUES Text-mining Tissue Protein Expression Evidence Scores

A young fish; especially: a newly hatched salmon when still attached to the yolk sac. (BRENDA Tissue and Enzyme Source Ontology, BTO_0004586)

Set type: tissue
Association: protein-tissue associations from automated text-mining of biomedical literature
Measurement: association by text-mining

Genes (34):
FRY ABHD5 EFHD1 CSNK2B MYF6 CHKB SHPK MYOG MYOD1 CPT1A ASL CALB2 RHAG PYCR1 TMEM11 ID3 ASS1 CS MET ELAVL3 SCN2A PAX7 OTC ID2 PCNA
ID1 RELN MYF5 HSPA8 FOXM1 MSTN PAX6 PAX2 CSN1S1
